Organism: Caenorhabditis elegans
Source: Gene Ontology annotations
Aspect: biological process
Evidence codes: IDA direct assay; IEA electronic annotation; IMP mutant phenotype

Genes annotated directly (4):
- alg-1 (Protein argonaute-1): involved in, IMP PMID:22904066
- drsh-1 (Ribonuclease 3): involved in, IEA
- dcr-1 (Death-promoting deoxyribonuclease): involved in, IDA PMID:11461699
- alg-2 (Protein argonaute-1): involved in, IMP PMID:22904066

Further genes annotated to more specific terms (10):
- mut-7 (Exonuclease mut-7)
- pash-1 (DRBM domain-containing protein)
- ncbp-2 (Nuclear cap-binding protein subunit 2)
- ncbp-1 (Nuclear cap-binding protein subunit 1)
- srrt-1 (Serrate RNA effector molecule homolog)
- Y48C3A.20 (tRNA pseudouridine(55) synthase)
- lin-28 (Protein lin-28)
- ddx-17 (RNA helicase)
- ddx-23 (putative ATP-dependent RNA helicase DDX23)
- pup-2 (PAP-associated domain-containing protein)

GO term: miRNA processing
A process leading to the generation of a functional miRNA. Includes the cleavage of stem-loop RNA precursors into microRNAs (miRNAs). miRNAs are a class of small RNAs that primarily silence genes by blocking the translation of mRNA transcripts into protein, or by increasing the degradation of non-protein-coding RNA transcripts.
Identifier: GO:0035196
Synonyms: gene silencing by miRNA, production of miRNAs; microRNA biogenesis; microRNA processing; microRNA-mediated gene silencing, production of microRNAs; miRNA maturation; miRNA-mediated gene silencing, production of miRNAs
Parent terms: is a regulatory ncRNA processing
Child terms with annotated genes: primary miRNA processing (6); pre-miRNA processing (7); pre-miRNA 3'-end processing (1)
